Disease: Polymorphous corneal dystrophy
Species: Homo sapiens
Database: DisGeNET, curated associations
UMLS: C0339284
Class: Disease or Syndrome

Associated genes (5):
- ZEB1 (zinc finger E-box binding homeobox 1): score 0.50; ORPHANET; 2 papers
- OVOL2 (ovo like zinc finger 2): score 0.50; ORPHANET; 1 papers
- VSX1 (visual system homeobox 1): score 0.40; ORPHANET; 1 papers
- COL8A2 (collagen type VIII alpha 2 chain): score 0.34; ORPHANET; 1 papers
- GRHL2 (grainyhead like transcription factor 2): score 0.33; ORPHANET; 1 papers
